Beta cells, Islets
Mus musculus, singleCellBase

Subtypes: Beta cell maturity
Papers: Targeted Elimination of Senescent Beta Cells Prevents Type 1 Diabetes | Beta Cell Dedifferentiation Induced by IRE1alpha Deletion Prevents Type 1 Diabetes
Tissue: Islets

Markers, PMID 30799288 (2):
Ins1, Ins2

Markers, PMID 32220307 (3):
Ucn3, Mafa, Slc2a2
